GO term: protein kinase A catalytic subunit binding
Species: Bos taurus
Database: Gene Ontology annotations
Description: Binding to one or both of the catalytic subunits of protein kinase A.
Identifier: GO:0034236
Synonyms: PKA catalytic subunit binding
Parent terms: is a protein kinase binding; is a protein kinase A binding
Aspect: molecular function
Evidence codes: IBA biological aspect of ancestor; IEA electronic annotation; IPI physical interaction

Genes annotated directly (3):
- PRKAR2B (protein kinase cAMP-dependent type II regulatory subunit beta): enables, IBA; IEA
- PRKAR1A (protein kinase cAMP-dependent type I regulatory subunit alpha): enables, IPI with UniProtKB:P05132 PMID:15692043; IBA; IEA
- PRKAR2A (protein kinase cAMP-dependent type II regulatory subunit alpha): enables, IEA; IBA

Genes annotated directly: enables, IEA (8):
- SMO (smoothened, frizzled class receptor)
- RYR2 (ryanodine receptor 2)
- SOX9 (SRY-box transcription factor 9)
- PRKAR1B (protein kinase cAMP-dependent type I regulatory subunit beta)
- KCNQ1 (potassium voltage-gated channel subfamily Q member 1)
- CSK (C-terminal Src kinase)
- PKIA (cAMP-dependent protein kinase inhibitor alpha)
- GSK3B (glycogen synthase kinase 3 beta)
